Organism: Homo sapiens
Source: LncTarD

Positively regulated targets (2):
- ZBTB5 (zinc finger and BTB domain containing 5): Non-small cell lung cancer, ceRNA(miR-519a), chemoresistance(+);cell proliferation(+); PMID 31029744
- MMP11 (matrix metallopeptidase 11): Hepatocellular carcinoma, ceRNA(let-7a-5p), cancer progression(+); PMID 33836753

Negatively regulated targets (1):
- miR-519a: Non-small cell lung cancer, sponge, chemoresistance(+);cell proliferation(+);cell viability(+); PMID 31029744

Regulator (lncRNA or gene): LINC00221 (long independently transcribed non-coding RNA 221)
